# PMC4314744-12861 2015 58 MOESM5 ESM.xlsx-Ingenuity Canonical Pathways-ATM Signaling ATM

Organism: Homo sapiens
Source: Enrichr library Rummagene kinases
Set type: gene sets mined from supplementary tables of open-access papers
Resource: https://rummagene.com/

Genes (14):
BLM, CDC25C, CDK1, CDKN1A, CHEK2, FANCD2, GADD45A, GADD45B, GADD45G, H2AX, JUN, MRE11, NFKBIA, TP53

Study: PMC4314744
